# GOBP_NEGATIVE_REGULATION_OF_CELL_POPULATION_PROLIFERATION

Organism: Homo sapiens
Source: MSigDB 2026.2.Hs, GO biological process

negative regulation of cell population proliferation

Members (653):
ABCC8, ABI1, ACE2, ACVR1C, ACVRL1, ADAMTS1, ADAMTS8, ADARB1, ADGRB1, ADGRG1, ADIPOQ, ADORA1, ADORA2A, ADORA3, ADRA1A, AIF1, AIMP1, AKIRIN1, ALDH1A2, ALOX15B, ALOX5, ANG, APC, APLN, APOD,
APOE, APOH, APP, APPL2, AQP11, AR, ARG1, ARG2, ARID2, ASCL2, ATF5, ATG101, ATG13, ATM, ATOH8, ATP5F1A, ATP5IF1, ATP8A2, ATRAID, AVPR2, AXIN2, AZGP1, B2M, B4GALT7, BAK1,
BAP1, BCHE, BMP2, BMP4, BMP5, BMP7, BMPR1B, BMPR2, BNIPL, BRCA2, BTG1, BTG2, BTG3, BTG4, BTK, BTLA, BTN2A2, CACNB4, CASK, CAV1, CAV2, CBFA2T3, CCL2, CCL23, CCL3L3,
CCL8, CCN3, CCN6, CD200, CD274, CD300A, CD33, CDC6, CDC73, CDH13, CDK10, CDK6, CDKN1A, CDKN1B, CDKN1C, CDKN2A, CDKN2B, CDKN2C, CDKN2D, CDKN3, CEACAM1, CEBPA, CEBPB, CELF1, CER1,
CERS2, CGREF1, CGRRF1, CHD5, CHERP, CIB1, CLDN19, CLDN3, CLMN, CNMD, CNN1, CNOT7, CNTF, CNTFR, COL18A1, COL4A3, COPS8, CR1, CRP, CRTAM, CSF1R, CSK, CSNK2B, CTBP1, CTBP2,
CTCF, CTLA4, CTNNB1, CTNNBIP1, CXCL1, CXCL8, CXCR3, CYP1B1, CYP27B1, DAB2, DAB2IP, DDAH1, DDX20, DELEC1, DHCR24, DHRS2, DICER1, DIS3L2, DLC1, DLEC1, DLG3, DLG5, DLL1, DLL4, DNAJA3,
DNAJB2, DRC4, DRD2, DSC1, DUSP1, DUSP10, DUX4, E2F1, E2F3, ECRG4, EEF1E1, EFEMP2, EIF2AK1, EIF2AK2, EMD, ENG, ENPP3, ENPP7, EPHB1, EPPK1, ERBB4, EREG, ETS1, ETV3, F2R,
FABP3, FABP6, FABP7, FAP, FBLN1, FBXW7, FCGR2B, FERMT1, FEZF1, FEZF2, FGFBP1, FGFR2, FKTN, FLCN, FLT1, FOXJ1, FOXO4, FOXP3, FRZB, FTH1, FUZ, FXYD2, GABBR1, GAL, GATA2,
GATA3, GATA6, GDF2, GDF5, GDPD2, GHRL, GLMN, GML, GNRH1, GPER1, GPLD1, GPNMB, GREM1, GSDME, GSTP1, GTPBP4, H2AC4, H2AC6, H2AC8, HAVCR2, HES1, HGS, HLA-DRB1, HLA-E, HLA-G,
HMGA1, HMOX1, HNF4A, HPN, HRAS, HRG, HSPA1A, HSPA1B, IAPP, IDH2, IFI35, IFIT3, IFITM1, IFNG, IFNK, IFNL1, IFNLR1, IGFBP3, IGFBP5, IGFBP6, IGFBP7, IHH, IL10, IL10RA, IL12A,
IL12B, IL1A, IL1B, IL24, IL26, IL33, IL4I1, IL6, IL6R, IL6ST, INCA1, ING1, ING4, ING5, INHBA, INSM1, IRF1, IRF6, ISL1, ITGA1, ITGB1BP1, JAK2, JUND, KANK2, KAT2B,
KCNK2, KDF1, KDM2B, KLF10, KLF11, KLF13, KLF4, KLF9, KRIT1, KRT4, LAPTM5, LDOC1, LGALS9, LGALS9B, LGALS9C, LILRB1, LILRB2, LILRB4, LMNA, LST1, LTA, LYN, MAGED1, MAGI2, MAP2K1,
MARVELD3, MCC, MDM4, MED1, MED25, MEF2C, MFN2, MINAR1, MIR1-1, MIR10A, MIR125A, MIR125B1, MIR126, MIR129-1, MIR1298, MIR132, MIR133A1, MIR133B, MIR134, MIR137, MIR138-1, MIR140, MIR143, MIR145, MIR146A,
MIR149, MIR152, MIR15A, MIR15B, MIR16-1, MIR181A2, MIR181C, MIR182, MIR185, MIR193A, MIR195, MIR199A1, MIR199B, MIR200B, MIR204, MIR205, MIR20A, MIR20B, MIR21, MIR214, MIR218-1, MIR22, MIR221, MIR222, MIR223,
MIR2355, MIR23A, MIR24-1, MIR26A1, MIR29A, MIR29B1, MIR29C, MIR30B, MIR30C2, MIR30E, MIR320A, MIR329-1, MIR335, MIR339, MIR342, MIR34A, MIR34B, MIR34C, MIR361, MIR362, MIR378A, MIR410, MIR424, MIR449A, MIR4632,
MIR483, MIR486-1, MIR487B, MIR492, MIR494, MIR495, MIR497, MIR499A, MIR503, MIR638, MIR665, MIR675, MIR711, MIR873, MIR892B, MIR9-1, MIR93, MIR96, MIR98, MMRN2, MN1, MNDA, MORC3, MSTN, MTSS1,
MYC, MYO16, MYOCD, MYOG, NACC2, NCK2, NDRG1, NDRG4, NEGR1, NELL1, NEURL1, NF1, NF2, NFIB, NGF, NGFR, NHERF1, NIBAN2, NKX3-1, NLRC3, NME1, NMI, NODAL, NOG, NOS3,
NOTCH1, NOX4, NPM1, NPPC, NPR1, NR2F2, NTRK1, NUDT6, NUP62, NUPR1, NUPR2, OGN, OPRM1, OSM, OVOL2, P3H1, P3H2, P3H3, PAK1, PARP10, PAWR, PBRM1, PDCD10, PDCD1LG2, PDCD4,
PDE9A, PDPN, PDS5B, PER2, PEX2, PHB1, PHF14, PHF7, PIM2, PINX1, PKD2, PLA2G2A, PLA2G2D, PLA2G2F, PLA2G5, PLAAT4, PLPP1, PLXNB1, PML, PMP22, PODN, POU1F1, PPARD, PPARG, PPARGC1A,
PPM1D, PPP2R5C, PRKAR1A, PRKG1, PRKRA, PRL, PRNP, PROX1, PTEN, PTGIR, PTHLH, PTK2B, PTN, PTPN1, PTPN11, PTPN14, PTPN2, PTPN6, PTPRJ, PTPRK, PTPRM, PTPRU, RAF1, RAP1GAP, RAPGEF2,
RARA, RARG, RARRES1, RB1CC1, RBBP4, RBM38, RBM5, RBP4, RC3H1, RERG, RGCC, RGS5, RIPOR2, RNF10, RNF139, RNF41, ROBO1, RPS6KA2, RUNX3, RXFP2, S100A11, SAV1, SCG2, SCIN, SCRIB,
SDC4, SF1, SFRP1, SFRP2, SFRP4, SFRP5, SH2B3, SH3BP4, SHOC2, SIRPG, SIRT2, SIRT6, SIX5, SKI, SLC16A2, SLC4A2, SLC6A4, SLURP1, SMAD3, SMAD6, SMAD7, SMARCA2, SMYD2, SNAI2, SOD2,
SOX10, SOX11, SOX9, SPARC, SPEG, SPIN4, SPINT1, SPN, SRF, SST, SSTR1, SSTR2, SSTR3, SSTR4, SSTR5, ST18, STAT1, STK11, STRN, SULF1, SULT2B1, SYNJ2BP, TAF6, TAFA5, TARM1,
TBRG1, TBX3, TBX5, TENM1, TENT5B, TES, TESC, TFAP2A, TFAP2B, TFAP4, TFDP1, TGFB1, TGFB1I1, TGFB2, TGFB3, TGFBR3, THAP12, THBS1, TIAL1, TINF2, TMEM115, TMEM127, TMEM131L, TMEM196, TMIGD1,
TMIGD3, TNF, TNFAIP3, TNFRSF13B, TNFRSF14, TNFRSF21, TNFRSF8, TNFRSF9, TNMD, TNS2, TOB1, TOB2, TP53, TP53I11, TP53INP1, TP73, TPM1, TREM2, TRIB1, TRIM32, TSC1, TSC2, TSC22D1, TSPO, TWSG1,
TYROBP, ULK1, UMOD, UTP20, VASH1, VDR, VGLL4, VHL, VSIG4, VSIR, VTCN1, WARS1, WDR6, WNK2, WNT5A, WNT9A, WT1, WWC1, WWC2, WWC3, XCL1, ZBTB17, ZBTB49, ZBTB7B, ZBTB7C,
ZNF268, ZNF503, ZNF777

Exact source: GO:0008285
